Organism: Homo sapiens
Source: Harmonizome dataset GeneRIF Biological Term Annotations
Set type: biological term
Association: gene-biological term associations from literature-supported statements describing functions of genes
Measurement: association by literature curation

Genes (12):
- CCL3L1 (C-C motif chemokine ligand 3 like 1)
- MYC (MYC proto-oncogene, bHLH transcription factor)
- ERBB2 (erb-b2 receptor tyrosine kinase 2)
- PTK2 (protein tyrosine kinase 2)
- LRP5 (LDL receptor related protein 5)
- TNF (tumor necrosis factor)
- TSC1 (TSC complex subunit 1)
- MC4R (melanocortin 4 receptor)
- CXCR4 (C-X-C motif chemokine receptor 4)
- CCL5 (C-C motif chemokine ligand 5)
- IL1B (interleukin 1 beta)
- ERCC1 (ERCC excision repair 1, endonuclease non-catalytic subunit)

Set: p0015
